Organism: Dictyostelium discoideum
Source: Gene Ontology annotations
Aspect: molecular function
Evidence codes: IBA biological aspect of ancestor; IDA direct assay; IEA electronic annotation; ISS sequence or structural similarity

Genes annotated directly (2):
- DDB_G0279053 (hypothetical protein): enables, IEA; ISS; ISS (has input 2'-deoxyinosine); ISS (has input 5'-xanthylate(2-)); 2 more
- 5NT (hypothetical protein): enables, IDA (has input adenosine 5'-monophosphate; part of cAMP catabolic process) PMID:10594375

Further genes annotated to more specific terms (1):
- hddc2 (HD domain-containing protein 2)

GO term: 5'-nucleotidase activity
Catalysis of the reaction: a nucleoside 5'-phosphate + H2O = a nucleoside + phosphate.
Identifier: GO:0008253
Synonyms: 5' nucleotidase activity
Parent terms: is a nucleotidase activity
Child terms with annotated genes: 5'-deoxynucleotidase activity (1)
